GO term: cytoplasmic dynein complex
Species: Gallus gallus
Database: Gene Ontology annotations
Description: Any dynein complex with a homodimeric dynein heavy chain core that catalyzes movement along a microtubule. Cytoplasmic dynein complexes participate in many cytoplasmic transport activities in eukaryotes, such as mRNA localization, intermediate filament transport, nuclear envelope breakdown, apoptosis, transport of centrosomal proteins, mitotic spindle assembly, virus transport, kinetochore functions, and movement of signaling and spindle checkpoint proteins. Some complexes participate in intraflagellar transport. Subunits associated with the dynein heavy chain mediate association between dynein heavy chain and cargoes, and may include light chains and light intermediate chains.
Identifier: GO:0005868
Parent terms: is a dynein complex
Aspect: cellular component
Evidence codes: IBA biological aspect of ancestor; IEA electronic annotation

Genes annotated directly (2):
- DYNC1H1 (dynein cytoplasmic 1 heavy chain 1): part of, IBA; IEA
- WDR34 (WD repeat domain 34): part of, IBA; IEA

Genes annotated directly: part of, IBA (7):
DYL1 DYL2 DYNLL2 LOC100858984 TCTE3 TCTEX1D1 TCTEX1D4

Genes annotated directly: part of, IEA; IBA (9):
- DYNC1I1 (dynein cytoplasmic 1 intermediate chain 1)
- DYNC1I2 (dynein cytoplasmic 1 intermediate chain 2)
- DYNC1LI1 (dynein cytoplasmic 1 light intermediate chain 1)
- DYNC1LI2 (dynein cytoplasmic 1 light intermediate chain 2)
- DYNLRB1 (dynein light chain roadblock-type 1)
- DYNLRB2 (dynein light chain roadblock-type 2)
- LOC107053365 (cytoplasmic dynein 1 light intermediate chain 2-like)
- LOC776720 (cytoplasmic dynein 1 light intermediate chain 2-like)
- WDR60 (WD repeat domain 60)

Genes annotated directly: part of, IEA (6):
- DYNC2H1 (dynein cytoplasmic 2 heavy chain 1)
- DYNC2LI1 (dynein cytoplasmic 2 light intermediate chain 1)
- NUDCD3 (NudC domain containing 3)
- SNX4 (sorting nexin 4)
- TCTEX1D2 (Tctex1 domain containing 2)
- TPR (translocated promoter region, nuclear basket protein)
